calcium sensitive guanylate cyclase activator activity
Sus scrofa, Gene Ontology annotations

Binds to and increases the activity of guanylate cyclase in response to a change in calcium ion concentration.

Identifier: GO:0008048
Parent terms: is a guanylate cyclase activator activity
Aspect: molecular function
Evidence codes: IBA biological aspect of ancestor; IEA electronic annotation

Genes annotated directly (3):
- GUCA1B (guanylate cyclase activator 1B): enables, IBA; IEA
- GUCA1A (guanylate cyclase activator 1A): enables, IBA; IEA
- NCS1 (neuronal calcium sensor 1): enables, IBA
